cellular response to histamine
Sus scrofa, Gene Ontology annotations

Any process that results in a change in state or activity of a cell (in terms of movement, secretion, enzyme production, gene expression, etc.) as a result of a histamine stimulus. Histamine, the biogenic amine 2-(1H-imidazol-4-yl)ethanamine, is involved in local immune responses as well as regulating physiological function in the gut and acting as a neurotransmitter.

Identifier: GO:0071420
Synonyms: cellular response to histamine stimulus
Parent terms: is a response to histamine; is a cellular response to nitrogen compound
Aspect: biological process
Evidence codes: IEA electronic annotation

Genes annotated directly (3):
- DIAPH1 (diaphanous related formin 1): involved in, IEA
- GABRB3 (gamma-aminobutyric acid type A receptor subunit beta3): involved in, IEA
- GABRG2 (gamma-aminobutyric acid type A receptor subunit gamma2): involved in, IEA
